Organism: Homo sapiens
Source: DisGeNET, all sources
Class: Disease or Syndrome

Score 0.1 to 0.3 (3):
AGT, ATF2, AGTR2

Score below 0.1, mostly text-mined (35):
- GNAS (GNAS complex locus)
- NAP1L1 (nucleosome assembly protein 1 like 1)
- NOS2 (nitric oxide synthase 2)
- PTGS2 (prostaglandin-endoperoxide synthase 2)
- NRP1 (neuropilin 1)
- OPTN (optineurin)
- LINC01672 (long independently transcribed non-coding RNA 1672)
- AFP (alpha fetoprotein)
- AMY1A (amylase alpha 1A)
- AMY1B (amylase alpha 1B)
- AMY1C (amylase alpha 1C)
- C5 (complement C5)
- CD14 (CD14 molecule)
- COX8A (cytochrome c oxidase subunit 8A)
- CPOX (coproporphyrinogen oxidase)
- DMBT1 (deleted in malignant brain tumors 1)
- GDNF (glial cell derived neurotrophic factor)
- GH1 (growth hormone 1)
- CXCL8 (C-X-C motif chemokine ligand 8)
- KCNJ13 (potassium inwardly rectifying channel subfamily J member 13)
- MAS1 (MAS1 proto-oncogene, G protein-coupled receptor)
- NR3C2 (nuclear receptor subfamily 3 group C member 2)
- NOS1 (nitric oxide synthase 1)
- NOS3 (nitric oxide synthase 3)
- NT5E (5'-nucleotidase ecto)
- PTGS1 (prostaglandin-endoperoxide synthase 1)
- REN (renin)
- TLR1 (toll like receptor 1)
- TLR4 (toll like receptor 4)
- SCGB1A1 (secretoglobin family 1A member 1)
- COX5A (cytochrome c oxidase subunit 5A)
- TLR7 (toll like receptor 7)
- TLR8 (toll like receptor 8)
- ACE2 (angiotensin converting enzyme 2)
- NANOS2 (nanos C2HC-type zinc finger 2)

Disease: Meconium Aspiration Syndrome
UMLS: C0025048
